Basilar migraine
Homo sapiens, Enrichr library Rare Diseases GeneRIF ARCHS4 Predictions

Set type: genes associated with a disease
Resource: https://www.ncbi.nlm.nih.gov/gene/about-generif

Genes (200):
A2M, ABCA2, ABR, ACSL1, ACSM5, AGAP3, AGPAT3, AGT, ALDH2, ALDH4A1, AMBP, AMPD3, ANPEP, APOC4-APOC2, APOH, ARHGAP31, ARHGEF10L, ARHGEF11, ARL8A, ASGR2, ATP2B2, ATRN, BCL2L2, BCL3, C1orf115,
C1QA, C1QC, C1R, C1S, C2, C2orf72, C3, C4A, CADM3, CALM3, CAMK2A, CAMKK2, CAMTA2, CBX7, CCL15-CCL14, CD68, CD81, CDC42BPB, CEBPB, CFB, CHMP4B, CLIP2, CLSTN3, CPB2, CTIF,
CTSZ, CXCL16, CYP27A1, CYP2J2, DAB2IP, DAGLA, DLG4, DNAJB2, DNM1, DOCK4, ECHDC2, EHD1, EPAS1, EPB41L1, EPB41L3, EPHX1, FAIM2, FCGRT, GAA, GABARAPL1, GABBR1, GAS7, GJB1, GNAO1, GPR84,
GPT, GRIN1, GRINA, GSN, H6PD, HIVEP2, HNF4A, HPR, ICAM1, IDS, IER3, IL13RA1, IQSEC1, IRAK2, ITIH1, ITIH3, ITPK1, KIAA0513, KIF5A, KLF9, LAMP1, LGI3, LILRB4, LILRB5, LRP1,
LYNX1, MAOB, MAP1A, MAP1LC3A, MAPK8IP3, MAPRE3, MAT1A, MGAT1, MGLL, MINK1, MLXIPL, MMP19, MRAS, MST1, MTSS2, MTURN, MVP, NACC2, NCS1, NDRG2, NGEF, NINJ1, NPTN, NR1H4, NR1I2,
NUCB1, OGFR, OPTN, OTC, PAH, PC, PDE4DIP, PFKFB3, PHLDB1, PIP5K1C, PKD1, PLD3, PLEKHM2, PPARD, PPP1R12C, PROC, PSAP, PXDC1, RAB5B, RALGDS, RASSF4, RGL1, RNF19B, RP5-1187M17.10, SCN1B,
SEC16B, SELENOP, SERPINA1, SIGLEC1, SIRPA, SLC12A5, SLC15A3, SLC17A7, SLC25A18, SLC2A2, SLC38A3, SLC43A2, SLC66A2, SLCO2B1, SNAP25, SOCS3, SOD2, SPHK1, SPSB1, SPTAN1, SPTBN4, SQOR, SRC, ST6GALNAC6, SYNPO,
TEF, TF, TGOLN2, THRA, TMBIM1, TMEM127, TMEM176A, TMEM63B, TMT1A, TNIP1, TNS1, TNS2, TNS3, TOLLIP, TOM1, TOM1L2, TP53INP2, TPCN1, TPPP, UGT2B7, WBP2, XXBAC-BPG116M5.17, ZC3H12A, ZFYVE28, ZSWIM8
